Gene set: Depression
Species: Homo sapiens
Database: Harmonizome dataset DisGeNET Gene-Disease Associations
Description: A condition characterized by pervasive dysphoric mood, loss of interests, and inability to experience pleasure. (Human Phenotype Ontology, HP_0000716)
Link: https://www.disgenet.org/browser/0/1/0/C0743072
Set type: disease
Association: gene-disease associations curated from genetic association studies
Measurement: genetic association by data aggregation from genome-wide association and other genetic association studies

Genes (1684):
A1CF, A2M, AADAT, AANAT, AARS2, ABCA1, ABCA13, ABCA7, ABCB1, ABCC11, ABCC8, ABCC9, ABL1, ABO, ACACA, ACAD8, ACCS, ACE, ACHE, ACKR1, ACKR3, ACOT7, ACOX1, ACR, ACSL4,
ACSS2, ACTA2, ACTB, ACTBL2, ACTG1, ACTG2, ADAM10, ADAMTS13, ADAMTS2, ADCY1, ADCY2, ADCY5, ADCY7, ADCY8, ADCYAP1, ADCYAP1R1, ADD3, ADGRV1, ADH1B, ADH1C, ADIPOQ, ADM, ADORA2A, ADRA1A, ADRA2A,
ADRA2B, ADRA2C, ADRB1, ADRB2, ADRB3, AFG3L2, AGO1, AGO2, AGRP, AGT, AGTR1, AGTR2, AHI1, AHR, AHSA1, AIM2, AIMP1, AIMP2, AIP, AKR1A1, AKR1C2, AKR1C4, AKT1, ALB, ALDH18A1,
ALDH2, ALDH3A1, ALDH7A1, ALG8, ALK, ALMS1, ALOX5, ALOX5AP, ALPK1, ALPL, ALYREF, AMACR, AMD1, AMH, AMPD1, AMPD3, AMT, AMY1A, AMY1B, AMY1C, ANG, ANK1, ANK3, ANKK1, ANOS1,
ANTXR2, ANXA11, ANXA4, AOAH, AP2B1, APLN, APLNR, APOA1, APOA2, APOA4, APOB, APOBEC3C, APOE, APP, APPL2, APRT, AQP4, AR, ARC, ARHGEF10, ARID1A, ARID4B, ARIH1, ARL4C, ARMC5,
ARMC9, ARRB1, ARRB2, ARSA, ARSD, ARSG, ARSI, ARTN, ARVCF, ASIP, ASMT, ASPA, ASPM, ASPNAT, ASPSCR1, ASXL1, ATF2, ATF3, ATF4, ATF7IP, ATG5, ATM, ATN1, ATP12A, ATP13A2,
ATP1A3, ATP2A2, ATP4A, ATP5F1A, ATP6AP2, ATP6V1B2, ATP7B, ATRAID, ATRX, ATXN10, ATXN2, ATXN3, ATXN7, ATXN8, AVP, AVPR1A, AVPR1B, B2M, B3GALNT2, B3GAT1, BAG1, BAG3, BATF2, BAX, BAZ1B,
BCAP31, BCAR1, BCHE, BCL2, BCR, BCS1L, BDNF, BECN1, BGLAP, BHLHE22, BHLHE40, BICC1, BMAL1, BMP1, BMP6, BMPR1A, BMS1, BPI, BPIFA2, BRCA1, BRCA2, BRD2, BRS3, BST1, BTBD8,
C19orf12, C1QL1, C3, C9orf72, CA12, CA2, CABIN1, CABP1, CACFD1, CACNA1C, CACNA1D, CACNA1E, CACNA1G, CACNA1H, CACYBP, CAD, CADM1, CALB1, CALB2, CALCA, CALCR, CALD1, CALM1, CALM2, CALM3,
CALR, CAMK2A, CAMK2B, CAMK2G, CAMKMT, CAMP, CAPN1, CAPN2, CAPNS2, CAPS, CARTPT, CASP1, CASP12, CASP8AP2, CASR, CAT, CAVIN3, CBLIF, CBS, CC2D1A, CCHCR1, CCK, CCL11, CCL18, CCL2,
CCL24, CCL3, CCL4, CCL4L1, CCL4L2, CCL5, CCN2, CCN6, CCND1, CCNF, CCR2, CCS, CD160, CD163, CD1A, CD200R1, CD274, CD2AP, CD36, CD38, CD47, CD6, CD81, CDCA8, CDH13,
CDH23, CDK5, CDK6, CDK7, CDK9, CDKN1C, CDKN2A, CDKN2C, CDYL, CEBPZ, CEP78, CFAP410, CFB, CFH, CFL1, CFLAR, CFP, CHAT, CHCHD10, CHD7, CHDH, CHL1, CHM, CHMP2B, CHPF,
CHPT1, CHRM2, CHRM3, CHRNA2, CHRNA4, CHRNA5, CHRNA6, CHRNB2, CHRNB3, CHRNB4, CIAO3, CIB2, CISD2, CISH, CIT, CLCN4, CLDN5, CLEC4E, CLIP1, CLIP2, CLN6, CLOCK, CLRN1, CLTA, CLU,
CLYBL, CMKLR1, CNBP, CNR1, CNR2, CNTF, CNTN3, COASY, COL4A1, COL9A1, COL9A2, COL9A3, COMP, COMT, COPE, COQ2, CORT, COX4I1, COX5A, COX8A, CP, CPAP, CPE, CPLX1, CPLX2,
CPOX, CPT1A, CR1, CRADD, CRBN, CREB1, CREB3L1, CREBRF, CRH, CRHBP, CRHR1, CRHR2, CRK, CRKL, CRLS1, CRP, CRTAP, CRTC1, CRY1, CRY2, CRYGD, CS, CSE1L, CSF1, CSF1R,
CSF2, CSF3, CSMD2, CSPG4, CST3, CSTA, CTLA4, CTNNB1, CTNNBL1, CTNND1, CTRL, CTSC, CTSF, CUX1, CX3CR1, CXCL1, CXCL2, CXCL8, CXCR2, CXCR6, CYB561, CYBB, CYP19A1, CYP27A1, CYP2B6,
CYP2C19, CYP2C9, CYP2D6, CYP2D7, CYP2E1, CYP3A4, CYP46A1, CYSLTR1, CYTIP, DAO, DAOA, DAPK1, DAZAP2, DBH, DBI, DBT, DCANP1, DCLRE1C, DCP1B, DCPS, DCTN1, DDIT3, DDIT4, DDT, DDX53,
DEAF1, DECR1, DEFB1, DEGS1, DEPDC7, DESI1, DGCR8, DGKB, DGUOK, DHDDS, DHH, DIAPH2, DICER1, DIO1, DIO2, DIO3, DISC1, DIXDC1, DKK4, DLD, DLG4, DLX3, DLX4, DMTN, DNA2,
DNAH8, DNAJC13, DNAJC5, DNAJC6, DNASE1, DNASE1L3, DNMT1, DPP4, DPYD, DPYSL2, DRD1, DRD2, DRD3, DRD4, DRD5, DST, DTNBP1, DUSP1, DUSP4, DUSP6, DYNLL1, E2F1, EBPL, EDA, EDC3,
EDN1, EDNRA, EEF1E1, EEF2, EGF, EGFR, EGR1, EGR3, EHMT1, EIF4E, EIF4EBP1, EIF4G1, ELANE, ELAVL2, ELK1, ELK3, ELN, ENAH, ENC1, ENDOU, ENG, ENHO, EPCAM, EPHA4, EPHA5,
EPHB1, EPHB2, EPM2A, EPO, ERBB4, ESR1, ESR2, ETFA, ETS2, ETV3, EXOSC6, EYA1, EZH2, EZR, F2R, F2RL3, F3, FA2H, FAAH, FABP7, FADS2, FAM20C, FAN1, FANCD2, FAP,
FAS, FASLG, FAT1, FBLN2, FBXO31, FBXW7, FDPS, FERRY3, FES, FEV, FEZ1, FFAR1, FGD1, FGF13, FGF14, FGF17, FGF2, FGF20, FGF21, FGF22, FGF8, FGF9, FGFR1, FGFR2, FGFR3,
FHIT, FHL5, FIG4, FKBP4, FKBP5, FLAD1, FLNA, FLT4, FLVCR1, FMN2, FMO3, FMR1, FOLH1, FOS, FOSB, FOXL1, FOXO1, FOXO3, FRRS1L, FST, FSTL5, FTH1, FTL, FTO, FUS,
FXR1, FZD1, FZD4, FZD5, FZD6, GABPA, GABRA1, GABRA3, GABRA6, GABRB3, GABRD, GABRG2, GAD1, GAD2, GADD45A, GAL, GALC, GALR1, GALR2, GALR3, GAP43, GATA3, GBA1, GC, GCG,
GCH1, GCLC, GDAP2, GDE1, GDF15, GDNF, GEMIN4, GFAP, GGCT, GH1, GHRL, GHSR, GIGYF2, GJA1, GLA, GLE1, GLI1, GLI3, GLO1, GLP1R, GLRX3, GLS, GLT8D1, GLUD2, GLUL,
GNA11, GNAQ, GNAS, GNB1, GNB3, GNRH1, GNRHR, GOLPH3, GP1BB, GPER1, GPI, GPKOW, GPM6A, GPR101, GPR151, GPR158, GPR17, GPR35, GPR39, GPR42, GPR50, GPR55, GPR65, GPRC6A, GPT,
GPX1, GPX4, GRAP2, GRHL3, GRIA1, GRIA2, GRIA3, GRIA4, GRID1, GRIK2, GRIK3, GRIK4, GRIN1, GRIN2A, GRIN2B, GRIN2D, GRK2, GRK3, GRM1, GRM2, GRM3, GRM4, GRM5, GRM7, GRM8,
GRN, GRPR, GSK3A, GSK3B, GSN, GSTM1, GSTP1, GSTT1, GTF2I, GTF2IRD1, GUCY2D, GYPA, GYPB, GYPC, GYPE, H1-0, HACD3, HARS1, HAT1, HBB, HBM, HCLS1, HCN1, HCRT, HCRTR1,
HCRTR2, HDAC2, HDAC5, HDAC6, HDAC9, HGS, HIF1A, HINT1, HIRA, HLA-B, HLA-DQA1, HLA-DQB1, HLA-DRB1, HMBS, HMGB1, HMGN3, HMOX1, HNF1A, HNMT, HNRNPA1, HOMER1, HOXD13, HP, HP1BP3, HPD,
HPGDS, HPSE, HS6ST1, HSD11B1, HSF1, HSP90AA1, HSP90AB1, HSP90B1, HSPA2, HSPA4, HSPA8, HSPB3, HTR1A, HTR1B, HTR1D, HTR1F, HTR2A, HTR2C, HTR3A, HTR3B, HTR4, HTR5A, HTR6, HTR7, HTRA2,
HTT, ICAM1, ID3, IDO1, IDO2, IDS, IDUA, IFNA1, IFNA13, IFNA2, IFNAR1, IFNB1, IFNG, IFNL3, IGF1, IGF1R, IGF2, IGFALS, IGFBP1, IGFBP2, IGFBP7, IGFBPL1, IL10, IL13, IL15,
IL17A, IL18, IL1A, IL1B, IL1R1, IL1RN, IL2, IL22, IL25, IL2RA, IL2RB, IL33, IL37, IL4, IL5, IL6, IL6R, IMPA2, IMPACT, INO80C, INPP5K, INPPL1, INS, INSR, INSRR,
IRF6, IRF8, ISG15, ISG20, ITGA9, ITGB2, ITGB3, ITIH1, ITK, ITSN2, JAK2, JMJD1C, JPH3, JRK, KANK2, KCNH4, KCNH8, KCNJ2, KCNJ6, KCNK2, KCNK9, KCNT1, KCTD17, KDM4A, KDM5B,
KDM6B, KDR, KEAP1, KHSRP, KIDINS220, KISS1, KISS1R, KIT, KITLG, KL, KLF11, KLK1, KLK3, KLK8, KMO, KRAS, KREMEN2, KRIT1, KRT20, KRT7, KTN1, KYAT1, LAD1, LAMC2, LAMTOR1,
LBP, LCN2, LDHA, LEP, LEPR, LGALS1, LGALS3, LGALS3BP, LGI1, LGR6, LHFPL6, LIF, LIFR, LIG3, LILRB2, LIMK1, LINC02210-CRHR1, LINS1, LIPA, LMAN2L, LMNB1, LOC102723971, LOC105371045, LPAR1, LPAR2,
LPAR3, LPP, LRIT1, LRP2, LRRK2, LTA, LTA4H, LTB4R2, LTBP3, LXN, LY6E, M6PR, MAD1L1, MAFK, MAG, MAGED1, MALT1, MAN1B1, MANF, MAOA, MAOB, MAP1LC3B, MAP2K1, MAP2K5, MAP2K7,
MAP3K20, MAP3K8, MAP6, MAPK1, MAPK14, MAPK3, MAPK8, MAPT, MARCHF11, MARCHF5, MARCHF8, MARCKS, MARK3, MARS1, MATR3, MAX, MBD2, MBNL1, MBOAT7, MBP, MC1R, MC4R, MCAT, MCF2L, MCF2L2,
MCHR1, MCIDAS, MCL1, MCPH1, MDH2, ME1, MECP2, MED12, MED23, MED25, MEF2A, MEFV, MEIS1, MEN1, METTL23, MFAP1, MIF, MKI67, MKS1, MLH1, MLH3, MLXIP, MMAB, MME, MMEL1,
MMP12, MMP2, MMP7, MMP9, MOCOS, MOG, MORC1, MPG, MPI, MPO, MRGPRX1, MRGPRX3, MRGPRX4, MRPS33, MS4A1, MSH2, MSH6, MSMB, MST1, MSTN, MSTO1, MT-CO1, MT-CO2, MT-CO3, MT-ND1,
MT-ND4, MT-ND5, MT-ND6, MT2A, MT3, MTHFD1, MTHFD1L, MTHFR, MTNR1B, MTOR, MTR, MTRR, MTTP, MUC1, MUC16, MUC21, MUSK, MUTYH, MVD, MXD1, MYBPH, MYD88, MYL12A, MYL12B, MYLIP,
MYO7A, MYT1L, MZB1, NANS, NBEAL2, NCAM1, NCAN, NCS1, NDE1, NDEL1, NDRG2, NDST1, NDUFS4, NDUFV2, NEFH, NEFL, NEFM, NEGR1, NEIL1, NEK1, NELL1, NES, NF2, NFE2, NFE2L2,
NFKB1, NGEF, NGF, NGFR, NHLRC1, NHS, NKPD1, NLGN2, NLGN3, NLGN4Y, NLRP1, NLRP12, NLRP3, NLRP6, NOD2, NOL3, NOS1, NOS1AP, NOS2, NOS3, NOTCH1, NOTCH2, NOTCH3, NPAS2, NPAS4,
NPC1, NPEPPS, NPPA, NPPC, NPS, NPSR1, NPTN, NPTX2, NPY, NPY1R, NPY2R, NR1D1, NR3C1, NR3C2, NR4A2, NR5A1, NRAS, NRG1, NRG4, NRGN, NRN1, NRP1, NRTN, NRXN1, NSMF,
NSUN2, NT5E, NTF3, NTF4, NTN1, NTNG1, NTNG2, NTRK1, NTRK2, NTRK3, NTS, NUCB2, NUDT6, NXPH1, OAS2, OAT, OCA2, OCRL, OGG1, OPN1SW, OPN3, OPN4, OPN5, OPRK1, OPRL1,
OPRM1, OPTN, OR10A4, OR2AG1, OR7D4, ORM1, OSR1, OTUD7A, OTX2, OXER1, OXT, OXTR, P2RX1, P2RX2, P2RX3, P2RX4, P2RX5, P2RX6, P2RX7, P2RY1, P2RY2, P4HB, PACS1, PADI1, PAEP,
PAFAH1B1, PAH, PAM, PANK2, PANX1, PARK7, PARP1, PAWR, PAX6, PC, PCBD1, PCDH15, PCLO, PCNA, PCNT, PCSK9, PDC, PDCD1, PDE11A, PDE1B, PDE4A, PDE4B, PDE4D, PDGFB, PDGFRB,
PDIA2, PDK1, PDPK1, PDSS1, PDYN, PDZD7, PEA15, PEG10, PEG3, PENK, PER1, PER2, PER3, PEX5L, PF4, PFN1, PGAP1, PGC, PGD, PGF, PGP, PGPEP1, PGR, PHF8, PHIP,
PHLDA2, PIGC, PIGR, PIK3CA, PIK3CB, PIK3CD, PIK3CG, PIK3R1, PINK1, PITX2, PITX3, PKD2L1, PLA2G15, PLA2G1B, PLA2G2A, PLA2G4A, PLA2G6, PLAG1, PLAT, PLAU, PLB1, PLEKHO1, PLG, PLXNA2, PLXNA3,
PLXNB1, PMCH, PMS1, PMS2, PNN, PNOC, PNPLA2, PNPLA6, PODXL, POLDIP2, POLG, POLG2, POMC, PON1, PON2, PON3, POTEM, POU3F2, POU6F1, PPARA, PPARD, PPARG, PPARGC1A, PPBP, PPIG,
PPM1F, PPOX, PPP1R1B, PPP1R2C, PPP1R3B, PPP1R3C, PPP1R9B, PPP2CA, PPP2R2B, PPP3CC, PPRC1, PPT1, PRCP, PRDX5, PREP, PRKACA, PRKAR1A, PRKCA, PRKCB, PRKCD, PRKCG, PRKCI, PRKN, PRL, PRLR,
PRMT1, PRNP, PROK2, PROKR2, PROS1, PRPH, PRRT2, PRSS12, PRSS50, PSAP, PSAT1, PSEN1, PSIP1, PSMC5, PSMD13, PSMD9, PSPH, PSPN, PTEN, PTGDS, PTGS1, PTGS2, PTH, PTPN22, PTPN4,
PTPN5, PTPRC, PTS, PVALB, PYCARD, PYY, RAB40B, RABGEF1, RAC1, RAP1A, RAPGEF3, RAPGEF4, RAPSN, RARA, RBM14, RBM14-RBM4, RCL1, REG1A, RELN, REM1, REN, REST, RETN, RFC2, RGN,
RGS1, RGS10, RGS2, RGS4, RGS5, RGS7, RIDA, RIMS1, RLN3, RNF123, RNF150, RNF19A, RNF213, RNF5, RNH1, RNPC3, ROCK2, ROPN1L, RORA, ROS1, RPL17, RPL34, RPS20, RPS6KA2, RPS6KA3,
RREB1, RRM2B, RSPO1, RSRC1, RUNX1T1, RYR1, S100A1, S100A10, S100A12, S100A8, S100B, SAA1, SAGE1, SARS1, SAT1, SCARA5, SCD, SCLY, SCN10A, SCN2A, SCN8A, SCPEP1, SDHD, SDS, SEC24C,
SELENBP1, SELENOP, SELP, SEMA4A, SEPHS1, SERPINA1, SERPINA3, SERPINA5, SERPINA6, SERPINB2, SERPIND1, SERPINE1, SERPINF1, SERPING1, SETD2, SF3B1, SFRP1, SFSWAP, SGCA, SGCE, SGK1, SGMS2, SHANK2, SHBG, SHC4,
SHCBP1, SIAE, SIGIRR, SIGLEC7, SIGMAR1, SIK2, SIM1, SIRT1, SIRT2, SIRT6, SKP2, SLA2, SLC12A2, SLC12A7, SLC16A1, SLC16A10, SLC17A5, SLC17A7, SLC18A1, SLC18A2, SLC1A1, SLC1A2, SLC1A3, SLC20A2, SLC22A3,
SLC25A20, SLC25A4, SLC29A2, SLC29A3, SLC2A1, SLC2A4, SLC33A1, SLC35G1, SLC45A1, SLC4A10, SLC5A2, SLC5A3, SLC5A7, SLC6A1, SLC6A15, SLC6A2, SLC6A3, SLC6A4, SLC6A8, SLC8A1, SLC9A1, SLCO1B1, SLCO1C1, SLCO2A1, SLCO2B1,
SLIT3, SMCP, SMIM10L2A, SMIM10L2B, SMPD1, SMR3A, SMS, SMUG1, SNAI1, SNAP25, SNCA, SNCAIP, SOAT1, SOCS1, SOD1, SOD2, SORCS3, SORL1, SORT1, SOSTDC1, SOX2, SP4, SPAST, SPDEF, SPINK1,
SPOCK1, SPRY4, SQOR, SQSTM1, SRD5A1, SREBF1, SRF, SRI, SRM, SRPK2, SRPX, SRPX2, SRR, SRSF5, SSBP2, SST, SSTR4, ST3GAL3, ST3GAL4, ST8SIA4, STAR, STARD9, STAT1, STAT3, STAT6,
STIM2, STIP1, STK32C, STK4, STMN1, STN1, STPG4, STX16, STX2, STXBP3, SUCLA2, SULT1A1, SULT1E1, SULT2A1, SV2A, SYN1, SYNE1, SYNGR1, SYNM, SYP, SYT7, TAAR6, TAC1, TAC3, TACR1,
TACR2, TACR3, TAF15, TAL1, TARDBP, TAT, TBC1D7, TBC1D9, TBCA, TBK1, TBL2, TBP, TBX1, TBX19, TBX4, TBX5, TCF3, TCF4, TCF7L2, TCN1, TCOF1, TDO2, TECR, TENM4, TERF2IP,
TERT, TES, TET1, TET2, TFAP2B, TFF3, TG, TGDS, TGFA, TGFB1, TGFBR2, TGFBR3, TH, THOC2, THOP1, THSD7A, TICAM1, TIMELESS, TIMP1, TIMP2, TK2, TLE1, TLE5, TLR2, TLR3,
TLR4, TLR5, TMBIM6, TMEM106B, TMPRSS6, TMX1, TNC, TNF, TNFAIP3, TNFRSF11B, TNFRSF1A, TNFRSF1B, TNFSF10, TNFSF11, TNIK, TNIP1, TNIP3, TNNI3, TOLLIP, TOMM40, TOR1A, TP53, TP53INP1, TPH1, TPH2,
TPO, TPPP, TPPP2, TPSG1, TRAF6, TRANK1, TRAPPC9, TRD, TREM1, TREM2, TRERF1, TRH, TRIM21, TRIM69, TRIT1, TRPA1, TRPC3, TRPM1, TRPM2, TRPV1, TSACC, TSC22D3, TSHB, TSKU, TSNAX,
TSPAN31, TSPAN33, TSPO, TSPYL1, TSSK1B, TSSK2, TST, TTC19, TTC9B, TTN, TTR, TUSC3, TWIST1, TWNK, TXN, TYMS, UBE2D1, UBE2I, UBE2Z, UBQLN2, UBXN11, UCHL1, UCN, UCP2, UFD1,
UGCG, UGT2B7, UNC13A, UNC13B, UQCRB, UQCRQ, USE1, USH1C, USH1G, USH2A, USP8, UTS2, VAMP7, VAPB, VCAM1, VCP, VCPIP1, VDR, VEGFA, VGF, VLDLR, VPS13C, VPS35, VSX1, WARS2,
WASF1, WASF2, WASF3, WASHC4, WDHD1, WDR11, WDR26, WDR64, WFS1, WHRN, WNT1, WSCD2, WWC1, XBP1, XK, XPR1, XYLT2, YWHAE, YWHAZ, ZBP1, ZBTB24, ZBTB7A, ZC3H14, ZC4H2, ZCCHC2,
ZGLP1, ZMYM2, ZNF197, ZNF354C, ZNF385D, ZNF592, ZNF80, ZNF804A, ZNF92
